# identical

Organism: Homo sapiens
Source: Harmonizome dataset GeneRIF Biological Term Annotations
Set type: biological term
Association: gene-biological term associations from literature-supported statements describing functions of genes
Measurement: association by literature curation

Genes (279):
ADAMTS13, G6PD, CSNK2A1, COL4A4, RAD51, CYBA, CALCRL, TSC2, PRPF3, CTSC, MMP2, MPV17, HMBS, LDB1, CES2, TRPM6, RAB8A, MYB, SCN4A, MUTYH, BRCA1, IFITM5, CENPE, AHCYL1, COL2A1,
KLK3, FKRP, IL1RN, NEFL, PROKR2, EPM2A, NELFCD, HLA-A, KCND2, F3, MYH9, NELFA, ISL1, LHX3, IL10, LYVE1, ZFP36, UBE2N, ARL2, NCALD, HBA1, COTL1, F2, KCNH2, CYP2D6,
ERCC8, HYDIN, GRHL3, PSMB8, SLC19A2, MSH2, CFH, STAT5B, HSPG2, COL7A1, GBA2, BCL2L2, TBCD, SERPING1, PGR, AR, CD86, FPR1, APP, TF, CYP2C19, GP6, FUT2, HBB, FOLR1,
PRSS8, CCND1, BRAF, SLC31A1, HMGA1, TRIM32, DNTT, F11, IRF6, FXYD1, CYB5B, PLA2G6, CAMTA1, ACVR1, INPPL1, MASP1, HNRNPM, MYC, STAT5A, MICB, LTB4R2, EGFR, SLC36A1, IKBKG, IAPP,
STAT1, HOXD13, FKTN, HOXA1, NAT1, TNFRSF1B, BRCA2, HIF1A, SLC19A1, ESR1, INSR, OGA, ACE, PMP22, MAOA, TP53, MUC1, ATP1A2, P2RX2, RTCA, RPSA, DMTN, COL4A3, WARS1, MC1R,
LOC643387, KRAS, CTSV, TNFRSF1A, STN1, IGF1, FANCI, FUT2BP, CLIC1, HLA-B, IL1B, NECTIN1, IL22, IL10RA, DDB2, MAPK1, CD80, LTB4R, RNR2, APOA1, CFTR, NOTCH1, TDP1, UGT1A1, NELFE,
ADAMTS20, DCX, GDF5, PRPH2, HRAS, RAF1, MLANA, TCF12, AUH, SNCA, RPGR, CCL4, CD3G, ADRB2, TTR, STAT3, SCN5A, F8, KCNN3, TRPM7, IGF1R, CD244, SURF4, SFTPD, CYP19A1,
ATP1A1, ACOT12, PRCP, F5, DIS3, GRIA3, ATP2A2, IL15, ITGB3, TEAD1, SOD1, LMAN1, FPR2, GAD2, TYROBP, LCT, PDGFRA, TRD, IL20, XYLT2, MSH3, SULT1E1, KIT, CACNA1A, APC,
IL17A, MAPK3, UCP2, RUNX2, TPM2, ABCC8, A4GALT, HLA-DRB1, IL6, HLA-DPA1, HLA-DPB1, PGM3, GAN, PDE4B, NECTIN2, SERPINA1, NOD2, ATN1, CDH1, ST14, GP1BA, YAP1, FUS, AADAT, MMP9,
NGF, TEAD3, TP63, GUCA2A, BCL2L1, FCGR2C, TAP2, RET, CTNNB1, COLQ, DMC1, PROKR1, INS, SBDS, LACRT, KNL1, NELFB, TERT, COPS8, TENM1, AKT2, TREM2, CD93, RANBP9, BECN1,
CD200R1, EEF2, PPP1R2C, F7, PTCH1, TRG, WWTR1, PROS1, BCL2, BCHE, LHCGR, NCAM1, CNGB3, LRRK2, CSTA, PPIH, CRYBB2, SH3GLB1, ACTA2, TAF15, PIP, LGALS1, TEAD4, SH2D1A, MMP1,
GPR143, SACS, SGCG, MAP2K1
